Organism: Homo sapiens
Source: Harmonizome dataset TargetScan Predicted Conserved microRNA Targets
Set type: microRNA
Association: target gene-microRNA associations predicted using conserved miRNA seed sequences
Measurement: association by computational motif search

Genes (147):
LDLRAD3 THSD7A NAA25 BMAL1 RPL37A VPREB3 ZNF532 MIER1 C11orf58 RAB22A PAFAH2 SPRYD7 GRHL1 MAP1A TMX1 SLC7A14 NELFA ICE1 AFF3 AMOT RBM26 AFTPH KMT2C FAM20B TLK2
PIP4K2C NECTIN1 ARRDC4 DTD2 CACNA1C AKIRIN2 SUMO1 BPNT2 BMP2 PRRC2C MAPKAP1 AEBP2 DGKB FBN3 SUPT16H NFKBIZ TULP4 ZNF638 ARB2A SORT1 CLCN2 MARK2 TMED2 ORC4 SEMA6D
WDR33 TENT5A USP4 SERINC1 FHL1 SP3 NKX2-1 BAG5 CHST11 MAP3K1 C10orf71 RNF39 ARHGAP36 CPEB2 CDC42SE1 KLF8 DGAT2 TRAPPC8 OSBPL3 STIMATE EGR2 C6orf120 FZD7 TBR1 AGO1
MACIR SCN2A RBM39 DCBLD2 FAM8A1 SLC46A3 LIMK2 PTP4A1 ANKRD52 RBFOX2 UPF2 TMEM248 ZNF629 CISD1 NPAS3 TBC1D2B UBE2A SDC1 CIAO1 DLX4 NTM NFYB MYT1L ELAVL1 KMT2D
KLHL31 ZFHX4 DIXDC1 HNRNPC HECTD4 DNAJA2 MEX3B POU2F1 LIN52 PPP1R10 NR3C1 CLMN ERBB4 RPP14 PRKAB2 PHF21A RBBP4 DMRTA2 PLCL1 RAD9A PPM1B TENM4 TTC9 LRRC8B FAM199X
MICOS10 MAF RSKR FZD1 PDE4D CDH6 IKZF2 ZC3H12C MCTS1 PIGA MRPS25 SLC2A3 RUNX1T1 BCL2L2 FRMPD4 FOXP2 RIMBP2 AAK1 TAOK1 NACC2 CNOT6L TSHZ2

Gene set: hsa-miR-1273d
Link: http://www.targetscan.org/cgi-bin/targetscan/vert_70/targetscan.cgi?mirg=hsa-miR-1273d
